Gene set: 15q13.3 microdeletion syndrome
Species: Homo sapiens
Database: Enrichr library Rare Diseases GeneRIF ARCHS4 Predictions
Set type: genes associated with a disease
Resource: https://www.ncbi.nlm.nih.gov/gene/about-generif

Genes (200):
KCNC1, PABPC1P1, DOCK3, MYO5A, SNAP91, CTNND2, CADM2, NTRK3, GPR143, SRCIN1, GRIN2B, NUDT3, SLC24A5, RP11-748H22.1, NPAS3, TTLL7, SEPTIN3, ACSL6, KCNJ9, RUNDC3A, PPARGC1A, ST8SIA5, STX1B, DLG2, SCN2A,
QKI, ZNF365, PRRT2, HPCAL4, SATB2, CLIP3, CPLX2, MEF2C, NAPB, DNM3, DNAJC6, SLC6A17, RIMS3, RP11-3K24.2, TCF4, SCN2B, MYT1L, GPR161, ZNF793, SV2B, MAPT, DOK6, NMNAT2, SH3GL2, SLC12A5,
CALM1, ARPP21, CCDC82, GAS7, KCNQ3, GSTP1, KCNC2, CDK5R1, SYP, PSD3, DPYSL2, KIAA0513, SYN2, FAM131B, PHYHIP, MCF2L2, SLC17A7, CLVS2, MAPK8IP2, CACNB4, AKAP6, KIF1B, CBLN3, ASPA, GUCY1A2,
GABBR1, BSN, KIF1A, ATRX, ARHGAP8, GRM4, ATP1B2, TMEM151B, FRRS1L, SLC45A2, MCF2L, CHL1, SULT4A1, CREG2, RBFOX1, PGBD1, NT5DC3, CORO2B, DNM1, AMER2, TYRP1, NDRG4, GRIN2C, PHACTR3, CAMKK2,
ENC1, KCNV1, ANKS1B, AKT3, DLGAP1, CDKL5, MLANA, PELI2, CACNA2D1, DISP2, NDRG2, MAGI2, BRSK2, SCD5, ATRNL1, KIF21A, GABRD, TP53TG3F, GNAO1, GABRA4, EXOC3, MAST1, CCSAP, NCAM1, NRXN2,
APC, RP3-403A15.5, TYR, HCN1, CSRNP3, SYT11, CAMK4, CA10, ADCY1, TPPP, TMOD2, CNKSR2, STXBP1, TUBB4A, TRIM2, CLASP2, DIRAS2, PHACTR1, NRXN1, SRGAP3, FUT9, SPMIP2, CAMK2B, MAP2, ARNT2,
POU3F3, CADM3, GABRA1, B3GAT1, KIAA0408, LHFPL5, PPFIA4, ADAM22, RPS6KA5, KCNA2, ZNF445, SNAP25, INTU, PIANP, RPS3AP3, RPH3A, ATP1A3, DCLK1, ATP2B2, TBC1D7, BRSK1, RUFY3, DLG4, KCNQ2, NBEA,
MTURN, SYT1, KCNT1, PMEL, INSYN1, PLXNA4, MPPED1, MDGA1, RBFOX3, KIF5A, SLC8A2, FAIM2, PTPRD, ZNF233, ZNF519, GRIA2, SPTBN4, XKR4, SLC44A5, GALNT17, ANK2, SYNPR, KALRN, RSF1, ZNF461
